# PMC7299312-pgen.1008601.s013.xlsx-Endo IV UP All treatments-Unnamed 6

Organism: Homo sapiens
Source: Enrichr library Rummagene signatures
Set type: gene sets mined from supplementary tables of open-access papers
Resource: https://rummagene.com/

Labelled up (44):
- ATP2B1 (ATPase plasma membrane Ca2+ transporting 1)
- TYMS (thymidylate synthetase)
- LIMCH1 (LIM and calponin homology domains 1)
- EDNRA (endothelin receptor type A)
- GALNT5 (polypeptide N-acetylgalactosaminyltransferase 5)
- KRTAP1-1 (keratin associated protein 1-1)
- CCDC80 (coiled-coil domain containing 80)
- SULF1 (sulfatase 1)
- GBP1 (guanylate binding protein 1)
- FJX1 (four-jointed box kinase 1)
- ARHGAP18 (Rho GTPase activating protein 18)
- KRTAP1-3 (keratin associated protein 1-3)
- AASS (aminoadipate-semialdehyde synthase)
- GLT8D2 (glycosyltransferase 8 domain containing 2)
- CCDC14 (coiled-coil domain containing 14)
- DACH1 (dachshund family transcription factor 1)
- DUSP6 (dual specificity phosphatase 6)
- KRT17 (keratin 17)
- RASGRF2 (Ras protein specific guanine nucleotide releasing factor 2)
- PLCH1 (phospholipase C eta 1)
- STARD13 (StAR related lipid transfer domain containing 13)
- UGCG (UDP-glucose ceramide glucosyltransferase)
- PLK2 (polo like kinase 2)
- GBP3 (guanylate binding protein 3)
- KRTAP1-4 (keratin associated protein 1-4)
- HTR1D (5-hydroxytryptamine receptor 1D)
- KRT18 (keratin 18)
- RARRES2 (retinoic acid receptor responder 2)
- LAMA4 (laminin subunit alpha 4)
- GBP2 (guanylate binding protein 2)
- MOXD1 (monooxygenase DBH like 1)
- PLEKHG1 (pleckstrin homology and RhoGEF domain containing G1)
- PTPRD (protein tyrosine phosphatase receptor type D)
- HMCN1 (hemicentin 1)
- ENC1 (ectodermal-neural cortex 1)
- FHOD3 (formin homology 2 domain containing 3)
- HPSE2 (heparanase 2 (inactive))
- EDN1 (endothelin 1)
- CD34 (CD34 molecule)
- MYO1B (myosin IB)
- PGRMC1 (progesterone receptor membrane component 1)
- PIK3R3 (phosphoinositide-3-kinase regulatory subunit 3)
- KRTAP1-5 (keratin associated protein 1-5)
- PTN (pleiotrophin)

Study: PMC7299312
